Organism: Caenorhabditis elegans
Source: WormEnrichr library GO Molecular Function 2018
Set type: genes annotated to a Gene Ontology molecular function

Genes (10):
- acsd-1 (2-amino-3-carboxymuconate-6-semialdehyde decarboxylase)
- umps-1 (Orotidine 5'-phosphate decarboxylase)
- psd-1 (Phosphatidylserine decarboxylase beta chain)
- unc-25 (Glutamate decarboxylase;Glutamate decarboxylase 1)
- Y48B6A.13 (Diphosphomevalonate decarboxylase)
- smd-1 (S-adenosylmethionine decarboxylase beta chain)
- sqv-1 (UDP-glucuronate decarboxylase)
- azin-1 (AntiZyme INhibitor;Antizyme inhibitor 1;BRCA1)
- tdc-1 (Tyrosine decarboxylase)
- odc-1 (Ornithine decarboxylase)

Gene list: carboxy-lyase activity (GO:0016831)
